Organism: Homo sapiens
Source: miEAA, GO Annotations indirect mature

microRNAs (23):
hsa-let-7e-5p, hsa-miR-149-5p, hsa-miR-21-3p, hsa-miR-21-5p, hsa-miR-25-3p, hsa-miR-26b-5p, hsa-miR-32-5p, hsa-miR-329-3p, hsa-miR-34a-5p, hsa-miR-362-3p, hsa-miR-363-3p, hsa-miR-367-3p, hsa-miR-3941, hsa-miR-4325, hsa-miR-485-3p, hsa-miR-5195-5p, hsa-miR-539-3p, hsa-miR-603, hsa-miR-7703, hsa-miR-7849-3p, hsa-miR-8485, hsa-miR-92a-3p, hsa-miR-92b-3p

microRNA set: positive regulation of phosphatidylserine exposure on apoptotic cell surface (GO:1905782)
